Gene set: GOMF_PROTEIN_FOLDING_CHAPERONE
Species: Mus musculus
Database: MSigDB 2026.2.Mm, GO molecular function
Description: protein folding chaperone
Exact source: GO:0044183

Members (81):
Ahsa1, Aip, Anp32e, Aplf, Atpaf2, Calr, Calr3, Ccdc47, Cct2, Cct3, Cct4, Cct5, Cct6a, Cct6b, Cct7, Cct8, Cct8l1, Cd74, Cdc123, Clgn, Clpx, Cmc1, Coa3, Cox14, Cox19,
Dffa, Dnaja3, Dnajb1, Dnajb11, Dnajb3, Dnajb6, Dnajb7, Dnajb8, Dnlz, Fkbp8, Hsp90aa1, Hsp90ab1, Hsp90b1, Hspa13, Hspa14, Hspa1a, Hspa1b, Hspa1l, Hspa2, Hspa5, Hspa8, Hspa9, Hspb1, Hspb6, Hspd1,
Hspe1, Hspe1-rs1, Hypk, Khsrp, Lonp1, Lyrm7, Mesd, Nmnat3, Pbdc1, Pdcl3, Pdia3, Pdilt, Pet100, Pfdn1, Pfdn2, Psmd9, Ric3, Ric8a, Ric8b, Serpinh1, St13, Tapbp, Tbce, Tcp1, Tor1a,
Trap1, Tsc1, Wdr83os, Wipf1, Zmynd10, Zpr1
